# catechol O-methyltransferase activity

Organism: Bos taurus
Source: Gene Ontology annotations
Aspect: molecular function
Evidence codes: IBA biological aspect of ancestor; IEA electronic annotation; ISS sequence or structural similarity

Catalysis of the reaction: a catechol + S-adenosyl-L-methionine = a guaiacol + H+ + S-adenosyl-L-homocysteine. Acts on catechols and on catecholamines such as adrenaline or noradrenaline.

Genes annotated directly (2):
- COMT (catechol-O-methyltransferase): enables, IEA; ISS; IBA
- TOMT (transmembrane O-methyltransferase): enables, IEA; IBA

Identifier: GO:0016206
Parent terms: is a O-methyltransferase activity; is a S-adenosylmethionine-dependent methyltransferase activity
